# rigid spine syndrome

Organism: Homo sapiens
Source: GenCC gene-disease validity submissions

Genes (3):
- SELENON (selenoprotein N): supportive (autosomal recessive, Orphanet) PMID:11528383 PMID:20301468
- ACTA1 (actin alpha 1, skeletal muscle): supportive (autosomal recessive, Orphanet) PMID:25182138
- HMGCS1 (3-hydroxy-3-methylglutaryl-CoA synthase 1): limited (autosomal recessive, Ambry Genetics); strong (autosomal recessive, PanelApp Australia) PMID:39531736

Identifier: MONDO:0019951
